Set: rgs5
Organism: Homo sapiens
Source: Harmonizome dataset GeneRIF Biological Term Annotations
Set type: biological term
Association: gene-biological term associations from literature-supported statements describing functions of genes
Measurement: association by literature curation
regulator of G-protein signaling 5. This gene encodes a member of the regulators of G protein signaling (RGS) family. The RGS proteins are signal transduction molecules which are involved in the regulation of heterotrimeric G proteins by acting as GTPase activators. This gene is a hypoxia-inducible factor-1 dependent, hypoxia-induced gene which is involved in the induction of endothelial apoptosis. This gene is also one of three genes on chromosome 1q contributing to elevated blood pressure. Alternatively spliced transcript variants have been identified. [provided by RefSeq, Dec 2011] (NCBI Entrez Gene Database, 8490)

Genes (11):
- RGS3 (regulator of G protein signaling 3)
- ATP1B1 (ATPase Na+/K+ transporting subunit beta 1)
- RGS5 (regulator of G protein signaling 5)
- RGS2 (regulator of G protein signaling 2)
- SELE (selectin E)
- RGS4 (regulator of G protein signaling 4)
- NOTCH3 (notch receptor 3)
- F2R (coagulation factor II thrombin receptor)
- RGS1 (regulator of G protein signaling 1)
- GNAI3 (G protein subunit alpha i3)
- MYCN (MYCN proto-oncogene, bHLH transcription factor)
